Set: Human alphaherpesvirus 3 DNA polymerase processivity subunit (gene: ORF16)
Species: Homo sapiens
Database: Enrichr library Virus-Host PPI P-HIPSTer 2020
Set type: human proteins that interact, or are predicted to interact, with a virus or viral protein
Resource: http://phipster.org/

Genes (14):
CTNNB1, ESR1, EZR, FN1, GRB2, SFN, SRC, SRPK2, STAT3, UBC, YWHAE, YWHAG, YWHAQ, YWHAZ
